Organism: Homo sapiens
Source: Harmonizome dataset GO Biological Process Annotations 2015
Set type: biological process

Genes (17):
BMP7, CNOT1, CNOT2, CNOT3, ELAVL1, HMGA2, HNF1B, NFYA, NODAL, PAX2, PAX8, SAV1, SMO, TAL1, TCF7L1, TEAD3, YAP1

Gene list: regulation of stem cell maintenance
Any process that modulates the frequency, rate or extent of stem cell maintenance. (Gene Ontology, GO_2000036)
Link: http://amigo.geneontology.org/amigo/term/GO:2000036
